# IgA memory B cell, Peripheral blood

Organism: Homo sapiens
Source: CellMarker 2.0
Tissue: Peripheral blood
Condition: normal

Marker genes (3):
- CD27 (CD27 molecule): experiment (PMID 31552044)
- LOC102723407 (immunoglobulin heavy variable 4-38-2-like): reported as IgA; experiment (PMID 31552044)
- MS4A1 (membrane spanning 4-domains A1): reported as CD20; experiment (PMID 31552044)

Cell Ontology: CL:0000973
Papers: Flow Cytometric-Based Analysis of Defects in Lymphocyte Differentiation and Function Due to Inborn Errors of Immunity. Frontiers in immunology 2019 (PMID 31552044)
